microRNA set: NONMMUG004048
Species: Mus musculus
Database: miEAA, NPInter precursor

microRNAs (6):
mmu-mir-152, mmu-mir-34a, mmu-mir-148a, mmu-mir-27b, mmu-mir-27a, mmu-mir-148b
